# cardiac neural crest cell development involved in outflow tract morphogenesis

Organism: Homo sapiens
Source: Gene Ontology annotations
Aspect: biological process
Evidence codes: IEA electronic annotation; ISS sequence or structural similarity

The process aimed at the progression of a cardiac neural crest cell over time, from initial commitment of the cell to its specific fate, to the fully functional differentiated cell that contributes to the shaping of the outflow tract.

Genes annotated directly (2):
- HAND2 (heart and neural crest derivatives expressed 2): involved in, ISS; IEA
- JAG1 (jagged canonical Notch ligand 1): involved in, ISS; IEA

Further genes annotated to more specific terms (5):
- PITX2 (paired like homeodomain 2)
- FOLR1 (folate receptor alpha)
- EDN1 (endothelin 1)
- CDC42 (cell division cycle 42)
- EDNRA (endothelin receptor type A)

Identifier: GO:0061309
Parent terms: is a cardiac neural crest cell development involved in heart development; part of outflow tract morphogenesis
Child terms with annotated genes: cardiac neural crest cell migration involved in outflow tract morphogenesis (5)
